Organism: Homo sapiens
Source: UniBind robust binding sites (part 2 of 10)
Method: ChIP-seq peaks with a well-placed motif match, within 1000 bases of a transcription start site; from most of the collection's experiments

Genes with a site, most supported first, continued:
AC020978.3, ENSG00000260156, TAT-AS1, GLG1, ATMIN, ENSG00000260213, SERPINF1, AURKB, DRC3, TOM1L2, EVPLL, ALDH3A2, RHOT1, JMJD6, METTL23, RBBP8, AC090912.1, MIR4741, PMAIP1, MFSD12, AC005786.2, TJP3, HACL2, ZNF274, ABHD1,
LOC100505774, PPP1CB, TRMT61B, NDUFAF7, CEBPZ, SLC1A4, RAB1A, ENSG00000231822, MTND6P10, MTCYBP10, SNORD70, KLF7, AL034548.2, LINC00654, TMX4, ENSG00000229766, OSER1, SERINC3, PKIG, MIR99AHG, ENSG00000287146, LOC105372988, SUN2, PARVG, ABHD5,
SLC15A2, AC108673.2, NCK1-DT, SLC25A36, SMIM20, AC093677.2, PDLIM5, DDX60L, FBXO8, LINC02057, CERT1, POLK, NR2F1, SNX24, GRAMD2B, ISOC1, PITX1, ENSG00000226040, PHACTR1, LOC101928743, TUBB, ENSG00000204110, ADGRF4, EFHC1, TRAM2,
TRAM2-AS1, SF3B5, LINC02889, NT5C3A, ZMIZ2, ING3, AC114550.3, LOC105379224, AC114550.2, ENSG00000289853, RIPK2, LINC02855, ENSG00000253819, RHPN1, RHPN1-AS1, CT70, PTRH1, LCN2, PLCXD1, RPGR, ENSG00000288856, CDC42, RHCE, MACO1, LAPTM5,
ENSG00000287587, IPO13, ENSG00000288573, AL603840.1, JAK1, ENSG00000288804, RNU4-88P, NEXN, NEXN-AS1, GBP3, BRDT, CLCC1, CAPZA1, LOC105378933, AL139420.2, ENSG00000206828, ENSG00000259788, CACYBP, LOC105371622, AC244034.2, BATF3, TGFB2, ENSG00000232480, BROX, AIDA,
AC099066.1, ENSG00000224436, RN7SL299P, SLC16A9, SRGN, BMS1P4, NOLC1, IFITM2, ENSG00000288681, PNPLA2, OR56B1, LTBP3, YAP1-DT, ENSG00000287245, TIRAP, C1S, RND1, HOXC13-AS, ENSG00000258179, ENSG00000255933, SKA3, MRPL57, SPART-AS1, ALG5, EXOSC8,
ENSG00000273612, ENSG00000287018, FBXL3, MYCBP2-AS1, ENSG00000136315, AL139316.1, DHRS7, ENSG00000258620, ENSG00000239465, GPT2, KATNB1, SF3B3, TIMM22, PFAS, VTN, RPS17P3, ATAD5, RPL19, ETV4, TEX2, SEC14L1, OSBPL1A, CSNK1G2, TNFSF14, PALM3,
ENSG00000269145, LINC02965, ZNF888, ENSG00000269646, SRSF7, GEMIN6, ENSG00000227028, AC007881.2, ENSG00000238029, AGPS, AGPS-DT, TM4SF20, ACSS2, RPN2, AP001442.1, HLCS, DGCR8, GLYCTK, NIT2, TMCC1, ENSG00000271711, ENSG00000279386, FRYL, NAAA, PRKG2,
HPSE, BMPR1B, ZGRF1, TMEM131L, PSME2P3, CEP44, MOCS2, MOCS2-DT, FBN2, LOC124900203, CMAHP, H2AC7, H2BC7, ENSG00000282988, EPB41L2, AHI1, AHI1-DT, AL023581.1, AGPAT4, Z97205.1, ENSG00000261420, TSPAN33, CUL1, AC005229.4, MTUS1,
GRHL2, GRHL2-DT, ENSG00000289048, ZNF189, RNF20, PGAP4, C5, RNU6ATAC, TMSB4X, DYNLT3, RPL39, ENSG00000291054, ACOT7, UBE4B, ENSG00000236065, ENSG00000239670, MIR30E, PRPF3, ZNF687, ZNF687-AS1, PEX19, ENSG00000270084, AL078645.1, CD55, LOC101927164,
MANCR, MIR3611, ZNF22-AS1, ZNF22, BORCS7, ENSG00000270316, AL358790.1, SLC39A13, FAM180B, ATG2A, SIAE, AC009509.2, ETFBKMT, LRRK2, LINC01779, IGFBP6, GLS2, ENSG00000285528, MIR616, N4BP2L1, CBY2, CDADC1, ENSG00000288743, AJUBA, SCFD1,
RNU6-8, ARID4A, PSMA3-AS1, FOXN3, ZNF839, LOC124903574, RHOT2, UNKL, PAM16, PARN, IL21R, LOC112694756, ENSG00000245694, KIFC3, COG4, MLKL, UBTF, AC003102.1, ENSG00000267653, ENSG00000230258, MIR6787, DLGAP1-AS6, AP001496.1, IER3IP1, ENSG00000267228,
MALT1, MALT1-AS1, RFX1, ENSG00000288731, ENSG00000289246, AC010605.1, LMTK3, EHBP1, SLC67A2, ENSG00000231747, INHBB, NMI, ATP5MC3, CTDSP1, AC021016.3, LINC00471, PER2, ENSG00000283635, PDYN-AS1, LBP, TP53RK, ENSG00000271784, ENSG00000273812, ENSG00000289634, ENSG00000289939,
BTF3P6, RNU6-1128P, MB, RANGAP1, RPL32, DPH3, OXNAD1, HYAL3, NAA80, ABHD14B, ENSG00000272762, ENSG00000184220, ENSG00000241257, ABHD10, NAA50, RYK, AC117383.1, IGF2BP2, MIR28, SPON2, RUFY3, RNU6-784P, AC009570.1, ELOVL6, GTF2IP12,
ENSG00000291203, EXOSC9, RAD1, ENSG00000177738, ANKRD55-AS1, AC123595.1, ENSG00000289260, ARL14EPL, TGFBI, TTC1, ENSG00000250999, SMIM13, TBC1D22B, TMEM217, TMEM217B, FAM135A, AL034349.1, L3MBTL3, LOC100131041, ENSG00000213076, TAX1BP1, TAX1BP1-AS1, RSBN1L, LINC02932, ENSG00000234927,
BRAF, RNY3, RPL21P76, LINC03042, CHCHD7, YTHDF3, AC068189.1, MIR7848, SLC52A2, ENSG00000232946, ENSG00000289123, MIGA2, IL3RA, GPM6B, PRAF2, MORC4, MAP7D3, ENSG00000231937, FHAD1, SYF2, AL031432.4, ZFP69B, ZFP69B-DT, C1orf52, ANP32E,
CHTOP, ENSG00000289425, CEP350, LINC03121, LINC00467, ENSG00000287033, SEPTIN7P13, AC138393.3, KMO, RPL7AP82, ZNF670-ZNF695, ZNF670, AL596094.1, NSUN6, ENSG00000284951, ZFAND4, RPL21P92, RN7SL284P, ENSG00000288938, MCMBP, TSG101, ENSG00000289499, FANCF, ENSG00000254427, AGBL2,
C2CD3, PPME1, NEU3, BUD13, BUD13-DT, FXYD6-AS1, ITFG2, ITFG2-AS1, ENSG00000258325, AC005865.2, ENSG00000291189, ATF7IP, TAMALIN, IRAK3, LINC02882, MED13L, RFXAP, CPB2, MYCBP2, LOC127898562, GPR180, RNA5SP382, TRAV2, CHMP4A, ENSG00000254692,
TDP1, WARS1, WDR25, FEM1B, ENSG00000260657, ATP6V0C, ENSG00000259784, PRM2, NPIPB8, LINC02139, LOC101928708, AC090617.2, RNF167, KDM6B, KRTAP2-4, IFI35, ACBD4, AC126544.2, RNVU1-34, NUP85, MYDGF, GPR108, MIR6791, P2RY11, ZNF429,
FFAR2, SBSN, ZNF540, ZNF571, CCNP, RNU4-60P, ENSG00000288773, ENSG00000279407, RSPH6A, MPV17, CCDC121, GPN1, AC093702.1, TEX41, TFPI, NRP2, ENSG00000233143, TWIST2, SNAP25, AL121583.1, OSER1-DT, YWHAB, AL008725.1, PI3, ENSG00000215440,
AJ009632.2, LTN1, IGLV3-22, MIR6821, BTD, ANKRD28, CCDC80, NR1I2, SEC61A1, CPNE4, PLSCR1, RPL22L1, SNORD2, CTBP1, CTBP1-DT, UGT2B7, DYNLL1P6, LINC03140, HMGB2, ENSG00000288728, RNA5SP179, ENSG00000271714, ENSG00000272523, PJA2, TNFAIP8,
SNCAIP-AS3, HAVCR2, LINC01485, RNF182, KAAG1, CDC5L, TFB1M, TBP, ABCB5, ENSG00000224547, KCTD7, ENSG00000284461, ENSG00000233491, ORC5, TRBV8-1, ENSG00000270729, RNY1, GHET1, ASAH1, ENSG00000270673, CHMP4C, RCL1, RPP25L, MRPL50, RGS3,
FAM9B, ZNF81, ENSG00000224556, IDS, CMC4, ENSG00000288258, GNB1, NOL9, ENSG00000238290, LINC02606, ECE1, XKR8, AL512288.1, AL357500.1, CDCA8, SF3A3, ENSG00000259943, ENSG00000227857, LOC101926964, CHI3L2, LINC02884, ARHGEF2-AS1, RPS13P1, TOR1AIP1, AL353708.3,
SLC26A9, PARP1, LINC00184, MTR, ENSG00000232807, ENSG00000278650, ENSG00000233318, ENKUR, ENSG00000280134, ANKRD22, PLCE1, SHTN1, AC023283.1, ENSG00000234569, PTPRE, LINC02870, RHOG, RN7SKP50, BBOX1, CAT, RTN3, ENSG00000179038, CHKA, ENSG00000255236, MIR4696,
WNT11, ABCG4, USP2-AS1, KIF21A, ENSG00000144785, CNPY2, OS9, HMGA2-AS1, CAND1, MDM2, FAABTP, CLLU1, ENSG00000266923, LINC02453, TRAFD1, AC069234.3, MIR4700, RPL21P1, LINC01198, MIR759, ENSG00000223458, ENSG00000234168, MIR4503, SAV1, ENSG00000289866,
NAA30, PALS1, AC004817.2, ENSG00000258605, MARK3, TRIM69, SLC51B, PKM, TBC1D2B, SH2D7, PLIN1, NR2F2, AC131649.1, NOL3, AC009139.1, RNF166, PELP1, PELP1-DT, ASGR2, AC243571.2, DDX52, KRT23, ENSG00000288877, AC018521.2, LINC03057,
AC006947.1, SLC25A19, CNDP2, ZNF516-AS1, MAST3, FFAR1, RBM42, ECH1, ZNF180, AC093904.4, E2F6, CIB4, ENSG00000252804, EPAS1, ENSG00000273763, CFAP221, METAP1D, CALCRL, CPS1-IT1, SCYGR1, AC084030.1, LOC124904972, ENSG00000235513, RBM15B, AC137936.1,
ENSG00000283511, FOXP1, FAM86DP, LINC02018, ENSG00000288662, HGD, FAM86JP, MECOM, SKIL, FNDC3B, AC007953.1, UTS2B, OPA1, EEF1A1P23, ZNF721, ENSG00000251148, FAM86KP, N4BP2, ENSG00000205794, PDGFRA, MTTP, TET2, PLK4, ENSG00000286970, LOC124900957,
MIR3650, LINC02104, LUCAT1, NREP, RNA5SP196, FBLL1, STC2, MAPK9-DT, GCNT2, MAK, H4C5, ENSG00000256851, DDX39B, SNORD84, VEGFA, SPATS1, HACE1, ENSG00000271099, SMPDL3A, AL355881.1, ENSG00000289045, PFDN4P1, POLR1F, AC073842.1, MOSPD3,
NAMPT, CREB3L2, AC079200.1, AF131216.5, MTDH, ENSG00000251003, RNU4-25P, ENSG00000278275, MIR1206, MIR5194, LOC124900268, ZNF7, AL162585.1, AL161729.2, CDC14B, MIR6854, TMEM38B, HSDL2, LOC107987014, SH2D3C, TXLNG, LOC107985694, ENSG00000237025, RAP1GAP, ENSG00000285752,
ENSG00000228589, PEF1, ENSG00000235790, AC114488.3, GBP1P1, CFAP276, AMIGO1, AL450468.1, AL592494.1, CTSS, IFI16, UCK2, TMCO1, AL353708.1, SWT1, TRMT1L, ETNK2, PLEKHA6, PLXNA2, GALNT2, ARID4B, GGPS1, TBCE, LGALS8, LINC01139,
AL359551.1, ENSG00000289412, ZNF33B, LOC105378268, IPMK, RBP4, FGFR2, ENSG00000230834, IPO7, AP000753.1, CDC42BPG, EMSY-DT, SMCO4, PDGFD, NFRKB, FOXM1, RHNO1, AC005906.2, GABARAPL1, EMP1, AC008083.2, AC121338.1, AC008121.2, RNU6-808P, SH2B3,
MLXIP, DHRS4, MIR4706, DIO2, ENSG00000259409, SNAP23, RNU5B-1, ENSG00000259191, ENSG00000243568, ARIH1, ENSG00000261423, MCTP2, ENSG00000259205, LOC102723335, AC007014.2, ENSG00000279732, CYBA, TMEM102, CHRNB1, WRAP53, ENSG00000280198, SLFN12L, COASY, ARHGAP27, ZNF24,
CDKN2D, LINC02987, ENSG00000213904, PLAUR, SIX5, AP2S1, SCAF1, RRM2, VSNL1, TET3, EIF2AK3-DT, MGAT4A, IL1R1, ENSG00000276706, AC104777.1, AC097448.1, CD302, AC009961.4, METTL5, CLK1, ENSG00000229754, LOC100289473, ENSG00000289895, MRAP-AS1, LOC730668,
NR2C2, FGD5-AS1, ENSG00000252409, TEX264, LOC124906237, SAMMSON, ENSG00000240156, CCDC137P1, RIOX2, RNU4-62P, RN7SL172P, NPHP3, NPHP3-AS1, NPHP3-ACAD11, AC104472.1, DNAJC19, SNORA63B, AC034139.1, AC139718.2, TBC1D9, ENSG00000273472, LINC02363, MARCHF6, RETREG1, SLC1A3,
SELENOP, ENSG00000251131, SRFBP1, KCTD16, MAPK9, AL022724.2, GPLD1, SLC17A2, H2BC10, ENSG00000290789, ENSG00000226314, SCAND3-AS1, AGPAT1, TDRG1, LINC00951, Z99289.2, LINC02541, IPCEF1, AL627443.3, LINC00242, PSMG3, KPNA7, PRKRIP1, ENSG00000224897, AHCYL2,
INTS10, ENSG00000253125, KCTD9, CDCA2, BNIP3L, MIR3148, ERLIN2, LOC102723701, RNU6-323P, LRRCC1, RPL34P18, RNU6-442P, EFR3A, VLDLR, VLDLR-AS1, NR4A3, ERP44, INVS, AL807740.1, SLC25A43, RAB39B, LINC01409, ENSG00000270330, BX284668.6, ENSG00000290122,
RCAN3, LINC01778, ENSG00000225142, CSF3R, RNA5SP44, FLAD1, PFDN2, NIT1, UQCRBP2, SLC19A2, Z99572.1, AL353072.2, AC104461.1, ENSG00000223396, EPRS1, ENSG00000289057, ZBTB18, ENSG00000289055, DESI2, MEIG1, ZNF438, AL359844.1, USP54, PANK1-AS1, AL589787.2,
SAA1, RNA5SP334, FJX1, LRRC4C, ENSG00000246250, LPXN, EMSY, NARS2, CEP57, CASP1, UBE4A, LOC124900316, SINHCAF, PCED1B-AS1, DRC2, RPL32P27, TFCP2, ITGA5, ENSG00000258846, ALDH1L2, RN7SL166P, ENSG00000289852, LINC02293, MBIP, AL132857.1,
LINC02321, FBLN5, LOC124900354, LINC03065, BNIP2, AC103740.2, AL023881.1, CEMP1, MIR3178, BFAR, ABCA15P, FBRS, AC074050.2, CLUHP3, GOT2, ENSG00000245768, SNHG29, ENSG00000277108, RPS7P1, KANSL1, KANSL1-AS1, KPNB1, KPNB1-DT, HOXB9, TOM1L1,
LPO, SNORD104, SNHG25, KCNJ16, AP001109.1, DYM, MRO, AC005379.1, UQCR11, ENSG00000267059, LRG1, ENSG00000267385, TICAM1, AC022098.4, PDCD5, ZNF155, C5AR2, NUCB1, AC008655.1, KCNC3, ZSCAN18, ENSG00000239332, CALM2, ENSG00000273269, IL1R2,
AMANZI, NR4A2, CHRNA1, PDE1A, NBEAL1, ENSG00000223725, AC062015.1, SP140L, ENSG00000279964, AGAP1, MAVS, CBFA2T2, SRC, IFNGR2, LINC00112, LINC00479, SPATC1L, ENSG00000228404, PEX26, AC016027.1, ENSG00000288683, APOBEC3A, TMA7B, Z95331.1, NCAPH2,
LMF2, IQSEC1, LINC01267, VILL, ENSG00000232375, C3orf86P, MAPKAPK3, ENSG00000242770, SPICE1, ENSG00000285943, ATP6V1A, LOC105374088, LINC02016, ENSG00000289351, PCCB, LOC124909446, AADACP1, SSR3, SMC4, ENSG00000250634, ENSG00000249019, AC013724.1, GPRIN3, ENSG00000198948, MIR4276,
RNU6-1190P, AC025171.4, ERBIN, ENSG00000254310, ACOT12, STARD4, STARD4-AS1, EIF4EBP3, SPINK7, GALNT10, CLK4, ENSG00000279368, ENSG00000288860, SYCP2L, H2BC8, H2AC8, H2AC10P, H4C12, ENSG00000225914, PAQR8, LCAL1, LINC03002, DNAJB9, THAP5, PRAG1,
AC087269.3, TNKS, AC027117.1, LINC02209, MAK16, AP002982.2, NACA4P, MAHAC, PTBP3, GOLGA2, SWI5, TAS1R1, DISP3, EPHB2, STMN1, FGR, RSPO1, ZMPSTE24, ENSG00000260971, MIGA1, RNA5SP21, LOC101928334, AC239800.2, RNVU1-26, AC245014.1,
RN7SL600P, ENSG00000271853, AL162258.2, ARHGEF2, LOC124900449, PRCC, MGST3, ENSG00000272205, SRP14P4, IPO9-AS1, ENSG00000224671, RAB29, AC119673.1, AL360093.1, CDC42BPA, ACTA2, DNMBP-AS1, MXI1, LINC02739, ENSG00000255139, ENSG00000279246, AP007216.2, IL18, AP001924.2, ENSG00000256372,
AC087897.2, ENSG00000257906, KRR1, RNU7-169P, PPP1CC, ERP29, PSMD9, AC069503.4, HCAR3, NUP58, AL590787.1, LDHBP1, CDKL1, AL359397.1, HIF1A-AS3, PSEN1, CHST14, PIGBOS1, ENSG00000259557, PTPN9, IDH3A, ST20, TLNRD1, ENSG00000277782, LOC105370921,
HOMER2, AC012409.1, TBC1D24, KIAA2013P1, KNOP1, IQCK, ABCC11, USB1, PLA2G15, DOC2B, AC130343.2, PRPF8, ASPA, ENSG00000280254, ENSG00000263648, AC015726.1, LASP1, AARSD1, VAT1, ENSG00000279602, HROB, HEXIM2, ENSG00000224505, ENSG00000233483, ENSG00000267278,
AC015909.4, ANKRD40, MTMR4, ENSG00000289147, AC007448.5, AC022211.1, PGS1, ADAM17, ENSG00000271855, TRIB2, AC009486.2, ENSG00000237953, PPM1B, ENSG00000273106, ENSG00000285542, CYTOR, NIFK-AS1, RNU6-1290P, ZDBF2, CNPPD1, RETREG2, ENSG00000290093, ENSG00000182621, ENSG00000230750, SPATA2,
AL161937.1, LINC01275, LOC105372738, LINC00160, MORC3, HLCS-AS1, ADA2, LRRC75B, EIF3D, SLC25A17, TTLL1, PLCD1, ENSG00000289169, ZDHHC3, EBLN2, AC020651.1, C3orf36, MRAS, WWTR1, ENSG00000239443, RPL21P43, TNIK, ENSG00000279673, AC104640.1, PARL,
QRFPR, TECRP2, LOC646012, TENT2, ENSG00000287067, NDST1, ENSG00000253959, RN7SL684P, ENSG00000289842, H4C6, RNF39, BAK1, HMGA1, ENSG00000288879, BLTP3A, RPL26P20, ENSG00000228082, VNN1, PLAGL1, PPP1R14C, MIR3692, RN7SL173P, UNC93A, AC072054.1, AC004948.1,
ANKMY2, BZW2, BAZ1B, VPS50, GPR85, CYREN, AF067845.5, LOC100128993, STC1, HMBOX1, RAB11FIP1, LINC00968, ZC2HC1A, ENSG00000286675, TRIQK, PLEKHF2, LINC03084, NDUFB9, TATDN1, AC234917.1, SMU1, RNA5SP282, TMEM8B, LOC158434, ENSG00000228143,
DELEC1, ASTN2, PSMD5, CNTRL, GGTA1, CSF2RA, VEGFD, CLTRN, ENSG00000285602, SATL1, ZNF711, IKBKG, AL109936.2, ENSG00000284543, YIPF1, NTNG1, RIIAD1, TIPRL, ENSG00000289573, PRG4, PDC-AS1, MROH3P, AL513314.2, ENSG00000279575, ENSG00000232624,
AL592430.2, ENSG00000277981, WAPL, WAPL-DT, ALDH18A1, HPS6, BDNF, CD59, SSH3, FAM86C1P, ENSG00000291186, AP002892.2, SPA17, CCND2, ENSG00000285901, NOP2, CNTN1, TUBA1A, DCTN2, CYP27B1, AC048341.2, LINC02454, WASHC3, RPS20P31, ENSG00000234535,
AL390071.1, NRAD1, AL160254.1, UBAC2-AS1, ENSG00000252550, ENSG00000259130, RNASE2, DHRS4L1, WDR89, LINC00239, ENSG00000259269, SERINC4, HYPK, BBS2, AC099508.2, GSE1, AC087292.1, SLC25A11, MIR6864, MIR6865, AC005703.2, LOC124903940, LOC101927018, ENSG00000267185, WIPI1,
GRB2, ZACN, UBALD2, ENSG00000288807, ZNF396, CXXC1, ENSG00000279811, HSBP1L1, ARHGAP45, MIR7850, ENSG00000290427, TSPAN16, ENSG00000279044, YJU2B, LPAR2, AC123912.2, MIR6887, AC011462.2, SNRPD2, LIN7B, AP2A1, ZNF577, ZNF649-AS1, ZNF805, ZNF211,
ZNF8-ERVK3-1, ZNF8-DT, ZNF8, A1BG-AS1, AC068286.1, MYCN, LINC01914, SERTAD2, RNU6-105P, AC073046.1, ARID5A, AC012442.2, IL1RN, MIR5590, GPD2, ENSG00000233934, ENSG00000289413, PJVK, VWC2L, ENSG00000237525, LINC01907, AP5S1, KAT14, NEFHP2, HNF4A-AS1,
AATBC, CBY1, FAM227A, ENSG00000197182, TBC1D22A, VHL, LINC01985, PDCD6IP, PDCD6IP-DT, ATXN7, CADM2, CCDC14, PIK3R4, LRRC78P, AC092953.2, KLHL6-AS1, RPSAP31, ENSG00000283765, FAM131A, MAP3K13, ENSG00000249673, SLC2A9, MRPL22P1, BRIX1, EGFLAM-AS1,
SNX18, IPO11, ENSG00000249149, ENC1, ATG10, AC123595.2, DMXL1, SLC25A48, ENSG00000120709, CDC25C, TCERG1, MIR378E, ENSG00000219993, ENSG00000289863, DCDC2, ENSG00000204709, C6orf136, HCG27, AL662844.4, C6orf47, RPL36P10, PTCHD4, AL353138.1, HMGCLL1, OGFRL1,
SOBP, ENSG00000217041, RNU7-3P, RNU6-534P, ENSG00000235431, CCDC146-AS1, CYP3A43, PNPLA8, TRBV5-5, TRBV15, ENSG00000290816, ENSG00000253257, AC022182.1, SNTB1, ENSG00000272502, ENSG00000289159, FGD3, PTCH1, MIR6856, ENSG00000188459, OCRL, ENSG00000271677, RERE, HSPB7, ARHGEF10L,
EIF4G3, TEX46, PHACTR4, AL136115.2, THRAP3, TSPAN1, ZYG11B, MRPL37, CYB5R5, PIGK, ENSG00000289212, LIX1L-AS1, RNVU1-27, SF3B4, CD1D, RNA5SP60, GORAB, GORAB-AS1, FMO1, HSD11B1, PPP2R5A, ENSG00000237980, NSL1, TATDN3, LIN9,
TRIM11, MIR1915, ENSG00000241621, NCOA4, BICC1, REEP3, NANOGP6, RN7SL846P, PSTK, ZNF143, EIF3M, ENSG00000284969, SYT13, DTX4, CAPN1, CAPN1-AS1, ENSG00000289383, IL10RA, SORL1, ENSG00000233541, ING4, AC125494.1, LINC00612, A2M-AS1, GSG1,
SOX5-AS1, ENSG00000229899, TUBA1C, LIMA1, TBK1, AC135279.4, PTPRQ, ENSG00000280381, MPHOSPH9, SBNO1, FRY, SPART, ENSG00000236277, NEMF, RTRAF, KTN1, PPP2R5C, ENSG00000259088, THBS1, DISP2, ZNF106, ENSG00000289948, RAB11A, KIF23-AS1, LRRC49,
CELF6, AC012435.3, ENSG00000260103, IMP3, ENSG00000259416, ENSG00000258895, GFER, LOC100128770, VASN, MIR193B, UMOD, AF001550.1, PDP2, RNA5SP429, C16orf95, C16orf95-DT, TP53, AC129492.2, CPD, ENSG00000267321, ENSG00000280295, BCAS3, GPRC5C, ENSG00000267376, ENSG00000267084,
CCDC57, ENSG00000265316, ADGRE1, ANGPTL8, DNASE2, FCHO1, ENSG00000221857, FXYD1, ENSG00000279619, DMKN, TMEM147-AS1, CCDC61, LOC93429, TMEM160, ZNF616, ZNF549, RPL23AP79, AC023137.1, SNORD14, EIF2B4, SNX17, BIRC6-AS2, ENSG00000172974, DYSF, POLE4,
RPL31, AC016738.1, ENSG00000227842, FAP, USP37, CNOT9, SIRPB2, SIRPB1, ENSG00000236527, AF124730.1, LINC00316, TPST2, ENSG00000230051, ENSG00000287964, RHOA, TCTA, ENSG00000290318, AC017015.2, CPOX, HHLA2, RN7SL698P, WWTR1-AS1, GPR171, GMPS, PIK3CA,
PIK3CA-DT, ENSG00000234548, ABCA11P, ENSG00000273179, WDR19, YTHDC1, UGT2A3P7, LINC02615, FGA, SMIM15, ENSG00000251279, LOC105379158, LINC02240, SLC22A4, JADE2, ENSG00000289970, HIVEP1, JARID2, CDKAL1, CD83P1, SNHG32, ENSG00000204188, TREML2, DST, CDC50A,
ENSG00000238156, AMD1, ENSG00000226149, ENSG00000257065, ENSG00000290107, TNS3, TYW1B, EFCAB10, NAMPT-AS1, LOC105375501, PRKAG2, RNU6-1213P, LOC124902027, RANBP6, OR2S2, LINC02957, AKNA, MID1, MOSPD1, ENSG00000260081, CCNQ, ENSG00000232848, LOC107984928, GPATCH3, LOC107984948,
TTC22, S1PR1, ENSG00000280649, GABPB2, ENSG00000289593, UAP1, ARPC5, GLRX2, PPP1R12B, RPL23AP18, AL590483.2, TFB2M, AKR1C4, ENSG00000242147, RN7SL198P, VIM, CREM, AC245041.2, ENSG00000226200, DNA2, LOC101928053, LINC02742, NAT10, SLC1A2, RPS4XP13,
LOC102723575, ENSG00000285693, LIPT2, LIPT2-AS1, AP001972.2, CARD16, USP2, LOC124900305, NINJ2, AC004672.2, ENSG00000256353, FLJ13224, HIGD1C, SDR9C7, MIRLET7IHG, AC026124.2, ENSG00000279551, APAF1, IKBIP, POLR3B, MIR3657, ENSG00000256950, SBNO1-AS1, SACS, CPAP,
MRPS31, SLC25A15, ENSG00000271216, AL157369.1, RPL21P109, ENSG00000259003, ENSG00000259054, NKX2-1, ENSG00000257520, FANCM, RN7SL3, TMX1, ENSG00000289208, AF107885.2, SPATA7, RNU1-47P, ANKRD9, TEX22, AQR, RAB27A, AC018926.2, ENSG00000259238, KIF23, LOC124903523, CSK,
SNX33, LOC124903567, AC106820.4, SNORA3C, MEFV, ENSG00000260430, TENT4B, MIR138-2, SNTB2, PKD1L2, PIEZO1, C17orf107, FLCN, ENSG00000264187, EPN2, EVI2B, CDK12, PSMD3, TMEM101, H1-9P, VEZF1, APPBP2, ENSG00000259349, MXRA7, AC068594.1,
CEP295NL, AC100788.1, AC132872.2, ME2, ENSG00000267486, RNU6-567P, LINC01910, ENSG00000275827, ATP9B, CTDP1, CTDP1-DT, AC068473.5, DAPK3, ENSG00000268742, ZNF44, TRIR, STX10, ENSG00000269095, PROSER3, EGLN2, AC005392.1, NLRP12, LAIR1, ENSG00000236790, AC009486.1,
ZNF512, ENSG00000259080, PCYOX1, RALB, ENSG00000244301, ALS2, CAB39, PANK2, ENSG00000229539, PRNP, RNU6-384P, AL110115.2, PIGU, OGFR, OGFR-AS1, GART, ENSG00000237945, ERG, AP001046.1, AP000355.1, ENSG00000276675, Z82244.1, GTPBP1, XPNPEP3, ADM2,
CRELD1, ENSG00000228791, UBP1, ZBTB47, ENSG00000230084, CACNA1D, PSMD6, ENSG00000244157, ENSG00000241143, EIF2A, AC084036.1, LOC124909475, SLC75A1, C1QTNF7-AS1, C1QTNF7, HOPX, ODAM, MMRN1, USP38, ENSG00000289314, FBXW7, RNU6-1003P, AC113370.1, MIR4279, FYB1,
ENSG00000288740, ENSG00000287447, MIR583, ENSG00000250891, ENSG00000270177, CXCL14, AC034206.1, FAXDC2, LINC02159, ENSG00000216360, AL445430.2, H2BC16P, H2AC16, TRIM15, HLA-DOB, TREM2, CCDC162P, SLC16A10, ENSG00000236703, ETV1, HDAC9, LINC02981, NUDCD3, PSPH, VKORC1L1,
ENSG00000232546, POM121, AC211476.2, ZP3, ARPC1A, ENSG00000284292, LOC105375421, DOCK4, AASS, ENSG00000234418, POT1, ENSG00000292309, LEP, ENSG00000290319, RNU6-1272P, ESYT2, DLC1, AC100861.2, ADRA1A, CLU, MIR4288, ENSG00000239218, ZFHX4, RN7SKP155, MAF1,
HINT2, RFK, AL354861.3, ENSG00000270332, MIR4478, AL359636.1, CTPS2, LOC791091, TMEM255A, IGSF1, ENSG00000232787, MIR503, ENSG00000223749, MIR424, ENSG00000063587, RPL37P9, KIF1B, RNA5SP41, HP1BP3, WASF2, AZIN2, ENSG00000232273, MMACHC, CCDC163, LINC02777,
ENSG00000236646, RPL10AP4, GFI1, TAF13, TMIGD3, ADORA3, AL390242.1, RNVU1-19, AC253572.2, RBM8A, ENSG00000280778, ENSG00000289565, H2BC18, ANXA9, MIR554, ENSG00000232296, ENSG00000289377, ENSG00000228330, SVIL, ENSG00000213525, LIPK, FRA10AC1, RNA5SP324, FRAT1, OR51A6P,
LOC124902827, EIF4G2, NAV2-AS3, ENSG00000255265, TMEM126A, ENSG00000278953, ENSG00000254621, BLID, ENSG00000254509, AP000866.6, KCNJ1, LAG3, BORCS5, LOH12CR2, C2CD5, DNM1L, AMIGO2, ORMDL2, SARNP, RN7SKP172, AC138123.1, CHST11, AC079174.1, ALKBH2, CLIP1,
SPATA13, AL159978.1, NAXD, NAXD-AS1, AL442128.2, G2E3, AL161851.2, GEMIN2, LOC105370460, KLHDC1, DIO2-AS1, RNU6-466P, PLA2G4B, MFAP1, MAPK6, MAPK6-DT, ENSG00000230183, RFX7, BCL2A1, RNU6-380P, RNU7-79P, TIGD7, ZNF75A, PLK1, HIRIP3,
INO80E, CD2BP2, ENSG00000260219, ENSG00000260290, TMEM170A, MIR22HG, SPNS3, CXCL16, SHBG, VAMP2, ENSG00000263620, MIR4521, ENSG00000279567, MYO15A, ZNF207, MIR632, TAF15, AC015849.2, CCL3L3, MPP2, MIR454, LRRC37A3, LINC01028, SOX9-AS1, TRIM80P,
AC116025.2, EIF4A3, ENSG00000279259, ENSG00000266955, RPS4XP18, ENSG00000278971, AC021594.1, AC119403.1, SLC25A23, GATAD2A, FXYD3, THAP8, ZNF566, ZNF566-AS1, CCDC97, LOC105372401, ENSG00000252200, RPS11, NOSIP, JOSD2, AC017076.1, ID2-AS1, PUM2, AC009236.1, LOC100506235,
LINC03050, LINC01816, VAMP8, ROSSALIND, CLASP1, BIN1, SMIM39, ENSG00000232788, LANCL1, ENSG00000288732, TUBA4A, TRIP12, FBXO36, AGXT, ADNP, ADNP-AS1, NRIP1, LINC00189, MRAP, RN7SL678P, ZNF295-AS1, SLC25A18, IGLV6-57, RHBDD3, EWSR1,
ENSG00000279699, MICALL1, JOSD1, CACNA1I, CIDEC, COLQ, AC092053.6, GATA2, AC131211.1, ENSG00000250906, ENSG00000289379, MRPL1, HNRNPD, ENSG00000272677, HERC5, BDH2, LINC00499, RNA5SP169, MIR4453HG, MIR4453, RXFP1, LINC01093, LINC02218, AC026433.1, PELO-AS1,
LOC101928924, ENSG00000287180, DTWD2, RNU6-752P, PPP2CA, MIR3661, ENSG00000272772, CDKL3, UBE2B, ENSG00000273345, AC106791.2, DIAPH1, HMGXB3, TIGD6, TBC1D9B, FAM50B, NUP153, ENSG00000272269, ENSG00000286954, CSNK2B, GPANK1, ILRUN-AS1, MIR6780B, ENSG00000203362, LOC105377853,
LINC02542, LAP3P1, AKIRIN2, CDK19, FAM184A, MAN1A1, AL078600.1, RPL21P64, ENSG00000220412, ADGRG6, ADGB, SASH1, LOC102724087, SLC25A5P5, CHCHD2, ENSG00000239985, CCT6A3P, CCDC146, ENSG00000214439, ENSG00000291121, APTR, PHTF2, ABCB4, ZNF789, FOXP2,
SSMEM1, AC011586.1, LINC03023, ENSG00000285881, PNOC, AC021678.2, AC103843.1, AC113194.1, SBSPON, FABP12, KANK1, ACTG1P14, RPL7P33, AL133410.2, TLE1, TLE1-DT, ENSG00000242111, ECPAS, AL359636.2, AL356481.2, PHYHD1, HMGN1P33, ENSG00000270069, ENSG00000288759, EFNB1,
TIMM8A, LRCH2, LOC124905218, PLAC1, MPP1, SPRY3, UTY, KCNAB2, MIIP, HPDL, LOC101926907, AC099791.3, PATJ, ENSG00000271200, LOC124900434, AC105271.1, ACADM, DNAI3, ENSG00000270719, ENSG00000233586, AC246785.3, ENSG00000281571, LINC01145, ENSG00000274020, ENSG00000285062,
RORC, ENSG00000289273, AL031726.2, MYOCOS, C1orf105, TOR1AIP2, ENSG00000237379, ENSG00000236292, AL359979.1, WDR26, LOC124904546, EGLN1, ENSG00000272865, LINC00703, RNA5SP303, ENSG00000234811, ADO, ENSG00000226659, IFIT2, TACC2, FANK1-AS1, RNU7-50P, OR52J3, C11orf91, LMO2,
LOC100419712, EXT2, UBXN1, RNU6-118P, RNU2-2, ENSG00000278217, ART2BP, MED17, HSPA8, ENSG00000255188, CCDC77, CLEC2B, STYK1, ENSG00000244573, RN7SL67P, AC008250.2, FAM133GP, SSPN-AS1, FAR2, PCED1B, SCN8A, RDH5, ENSG00000258215, SLC6A15, UBE2N,
AC073655.1, NTN4, IFT81, RPL22P19, RNU6-1017P, NUFIP1, GPALPP1, LINC00563, C14orf93, LOC105370489, LINC02331, LOC105370532, HSPA2-AS1, RDH12, PTGR2, ENSG00000258653, FLVCR2, HSP90AA1, ENSG00000229092, LCIIAR, INO80, OIP5-AS1, RN7SL494P, ENSG00000280362, AC012653.2,
ENSG00000176700, AC115102.1, ENSG00000259699, AP3S2, ENSG00000280291, CRAMP1, ENSG00000289222, RNU1-125P, AC025283.2, HAPSTR1, PPP4C, BCL7C, AC135048.2, KAT8, AC135050.5, RUSF1, RUSF1-DT, LOC107984901, RNU6-20P, ENSG00000262691, MIR6773, ENSG00000261717, RNU6-430P, LOC101927727, WDR81,
MYH10, SUPT6H, SDF2, SSH2, SLFN12, NT5C3B, ENSG00000267634, AC068234.3, NFE2L1, NFE2L1-DT, ENSG00000263096, LINC00469, AP000864.1, AC091043.1, AC091588.2, SLC39A6, ENSG00000288917, ACAA2, SCARNA17, ENSG00000252139, ENSG00000267322, ENSG00000196605, DEDD2, ZNF526, ZNF225,
SULT2A1, SPIB, LAPTM4A, DTNB, RPL37P11, TTC7A, FBXO11, RFX8, TSLIG2, ENSG00000272994, CCDC138, LINC01826, RND3, PSMD14-DT, GALNT3, AC009495.3, PRKRA, INPP1, NEMP2, NEMP2-DT, ENSG00000233766, SLC39A10, SNORD70B, LINC00607, SLC19A3,
GPR55, AC012507.3, PET117, ENSG00000290901, PHF20, MIR4325, HSPA13, ENSG00000156273, BACE2, MIR3197, PCNT, CRKL, ZNRF3, BPIFC, TEF, VGLL4, AC091493.1, LINC01980, AC099332.1, ENSG00000240002, ENSG00000244300, CDV3, ENSG00000240216, AC026347.1, NAALADL2,
EHHADH-AS1, ADGRL3, SULT1E1, SCARB2, FAM47E, LINC02507, AC093817.2, ENSG00000229204, ENSG00000213434, ACSL1, SORBS2, TRIML2, RETREG1-AS1, RAI14, OXCT1, KIF2A, ARRDC3-AS1, DCP2, TRIM36, ENSG00000249494, SRA1, PCDH12, CD74, IRGM, ENSG00000248222,
ENSG00000279752, DBN1, PSMG4, ATXN1, ENSG00000229931, LINC01623, ENSG00000289375, PRRC2A, KIFC1, ENSG00000231881, MIR4282, CNR1, ZBTB24-DT, ASF1A, TRDN, SNORA33, ENSG00000220848, AL078581.2, AL138733.2, RPS6KA2, SNORA80D, SNX10, ENSG00000224322, IKZF1, CCZ1P1,
ENSG00000289690, ENSG00000289691, LINC00513, AKR1B15, ENSG00000290095, MIR6843, AC090739.1, ZFAND1, ENSG00000253118, POLR2K, AP001208.1, ENSG00000253320, EIF3E, ENSG00000253111, RUSC2, CREB3, TLN1, MIR6853, ZBTB5, CEP78, ENSG00000289440, PCAT7, AOPEP, AL157936.1, SH3GLB2,
RAB9A, ZXDA, CENPI, VAMP3, PIK3CD-AS1, DHRS3, ENSG00000288927, ELOA-AS1, PITHD1, AL356379.2, SLC6A9, ENSG00000238139, GBP1, MRPS21, LMNA, FCRLA, ENSG00000120341, TOR3A, ENSG00000226570, NIBAN1, ZC3H11A, ZBED6, LOC124900428, ENSG00000229400, AL160408.5,
NLRP3, LOC105376429, OLAH, LOC124902403, ITGB1-DT, AL513321.2, CTNNA3, ANXA11, COX15, CUTC, ENSG00000285932, AC022395.1, C10orf90, MKI67, ENSG00000289919, CALCP, LIN7C, BDNF-AS, OR5B21, ENSG00000280010, ENSG00000289194, LBHD1, PCNX3, FAM86C2P, FOLR3

Transcription factor: CEBPB (CCAAT enhancer binding protein beta)
